Gene list: Natural Killer Cell Stomach Human
Species: Homo sapiens
Database: Enrichr library CellMarker 2024
Set type: marker genes of a cell type
Resource: http://bio-bigdata.hrbmu.edu.cn/CellMarker/

Genes (33):
CDC5L, GZMB, FUT5, PSMD4, FZR1, MAPRE3, PRDX6, NCR1, MCM3AP, TINAGL1, MRC2, ZNF528, FCGR3A, XCL2, TBXA2R, B3GAT1, SLC30A5, XCL1, FGF18, NCAM1, LDB3, CD3E, PTPRC, ZNF205, GNLY,
BCL2, ALDH1B1, ZNF747, TCTN2, IGFBP5, PDLIM4, NKG7, IFNG
